Obstructive nephropathy
Homo sapiens, Enrichr library DisGeNET

Set type: genes associated with a disease
Resource: https://www.disgenet.org

Genes (45):
ADORA2A AGT ARG1 ARG2 CCL2 CCL5 CCN3 CD14 DKK1 EFS EGF FN1 GABPA GJA1 HGF HSPA4 HSPB1 HSPB2 HSPB3 ICAM1 ID1 IFNG IGAN1 IGF1 ILK
LOC101060521 MMP9 NFE2L2 PDGFRB PLG POLR3E PTPA REN S100A4 SERPINE1 SFRP1 SKIL SMAD2 SPP1 TBX1 TNF TREM1 TYROBP VCAM1 VEGFA
